Organism: Danio rerio
Source: Gene Ontology annotations
Aspect: biological process
Evidence codes: IMP mutant phenotype

Genes annotated directly (1):
- cdh2 (cadherin 2, type 1, N-cadherin (neuronal)): acts upstream of or within, IMP PMID:9007241

GO term: hindbrain structural organization
The process that contributes to the act of creating the structural organization of the hindbrain. This process pertains to the physical shaping of a rudimentary structure. The hindbrain is the region consisting of the medulla, pons and cerebellum. Areas of the hindbrain control motor and autonomic functions.
Identifier: GO:0021577
Synonyms: hindbrain structural organisation
Parent terms: is a anatomical structure arrangement; part of hindbrain morphogenesis
